Organism: Homo sapiens
Source: Human Reference Atlas ASCT+B tables
Organ: lymph node
References: Xiang M, Grosso RA, Takeda A, Pan J, Bekkhus T, Brulois K, Dermadi D, Nordling S, Vanlandewijck M, Jalkanen S, Ulvmar MH, Butcher EC. A Single-Cell Transcriptional Roadmap of the Mouse and Human Lymph Node Lymphatic Vasculature. Front Cardiovasc Med. 2020 Apr 30;7:52. https://doi.org/10.3389/fcvm.2020.00052. PMID: 32426372; PMCID: PMC7204639.; https://doi.org/10.3389/fcvm.2020.00052

Gene markers (2):
- PDGFRbeta+
- PDGFRalpha+

Protein markers (2):
PDGFRalpha+, PDGFRbeta+

Cell type: Pericyte, lymph node
Located in: Venule; Medulla
